GO term: regulation of gliogenesis
Species: Caenorhabditis elegans
Database: Gene Ontology annotations
Description: Any process that modulates the frequency, rate or extent of gliogenesis, the formation of mature glia.
Identifier: GO:0014013
Parent terms: is a regulation of neurogenesis
Regulates: regulates gliogenesis
Child terms with annotated genes: negative regulation of gliogenesis (3); positive regulation of gliogenesis (2)
Aspect: biological process
Evidence codes: IBA biological aspect of ancestor

Genes annotated directly (1):
- nfm-1 (FERM domain-containing protein): involved in, IBA

Further genes annotated to more specific terms (5):
cnd-1 lin-32 mls-2 ngn-1 vab-3
